Disease: methylmalonic aciduria and homocystinuria type cblD
Species: Xenopus laevis
Database: Alliance of Genome Resources disease annotations
Description: A methylmalonic aciduria that is characterized by combined homocystinuria and methylmalonic aciduria and deficiency of MCM and MS activities.
Identifier: DOID:0050716
Synonyms: cobalamin D deficiency; MAHCD; methylmalonic acidemia and homocystinuria, CblD type; METHYLMALONIC ACIDEMIA, cblH TYPE, formerly; METHYLMALONIC ACIDEMIA WITH HOMOCYSTINURIA CBLD; METHYLMALONIC ACIDURIA, cblH TYPE, formerly
Parent terms: is a Methylmalonic Aciduria and Homocystinuria
Evidence codes: IEA electronic annotation

Associated genes (2):
- mmadhc.L (metabolism of cobalamin associated D L homeolog): implicated via orthology, IEA based on MMADHC (Hsa)
- mmadhc.S (metabolism of cobalamin associated D S homeolog): implicated via orthology, IEA based on MMADHC (Hsa)
